TLK2
Homo sapiens, Harmonizome dataset PhosphoSitePlus Substrates of Kinases

tousled-like kinase 2. This gene encodes a nuclear serine/threonine kinase that was first identified in Arabidopsis. The encoded protein is thought to function in the regulation of chromatin assembly in the S phase of the cell cycle by regulating the levels of a histone H3/H4 chaperone. This protein is associated with double-strand break repair of DNA damage caused by radiation. Pseudogenes of this gene are present on chromosomes 10 and 17. Alternate splicing results in multiple transcript variants. [provided by RefSeq, Sep 2013] (NCBI Entrez Gene Database, 11011)

Link: http://www.ncbi.nlm.nih.gov/gene/11011
Set type: kinase
Association: substrate-kinase associations from low-throughput or high-throughput phosphoproteomics data
Measurement: association by data aggregation

Genes (2):
ASF1A, ASF1B
